microRNA set: Epithelial-to-Mesenchymal Transition
Species: Homo sapiens
Database: miEAA, TAM Function precursor

microRNAs (83):
hsa-mir-1973, hsa-mir-203b, hsa-mir-934, hsa-mir-21, hsa-mir-663b, hsa-mir-15a, hsa-mir-143, hsa-mir-29a, hsa-mir-1972-1, hsa-mir-211, hsa-let-7a-3, hsa-mir-124-1, hsa-mir-369, hsa-mir-590, hsa-mir-107, hsa-let-7c, hsa-mir-129-2, hsa-mir-542, hsa-mir-31, hsa-mir-30a, hsa-mir-137, hsa-mir-192, hsa-mir-223, hsa-mir-29b-2, hsa-mir-144,
hsa-let-7b, hsa-mir-448, hsa-mir-30c-2, hsa-mir-23b, hsa-mir-451b, hsa-mir-34a, hsa-mir-1972-2, hsa-mir-194-2, hsa-mir-184, hsa-mir-210, hsa-mir-141, hsa-mir-26b, hsa-mir-1246, hsa-mir-125a, hsa-mir-145, hsa-mir-30e, hsa-mir-200c, hsa-mir-103b-2, hsa-mir-450a-2, hsa-mir-451a, hsa-mir-30d, hsa-mir-30c-1, hsa-mir-103b-1, hsa-mir-29c, hsa-mir-424,
hsa-mir-205, hsa-let-7a-2, hsa-mir-215, hsa-mir-675, hsa-mir-129-1, hsa-mir-103a-1, hsa-mir-200a, hsa-let-7e, hsa-mir-382, hsa-mir-661, hsa-mir-200b, hsa-mir-486-2, hsa-mir-103a-2, hsa-mir-18a, hsa-mir-124-2, hsa-let-7d, hsa-mir-124-3, hsa-mir-155, hsa-mir-203a, hsa-mir-375, hsa-mir-665, hsa-mir-30b, hsa-let-7a-1, hsa-mir-429, hsa-mir-486-1,
hsa-mir-3175, hsa-mir-194-1, hsa-mir-221, hsa-mir-370, hsa-mir-29b-1, hsa-mir-191, hsa-mir-450a-1, hsa-mir-100
